Gene list: flexible
Species: Homo sapiens
Database: Harmonizome dataset GeneRIF Biological Term Annotations
Set type: biological term
Association: gene-biological term associations from literature-supported statements describing functions of genes
Measurement: association by literature curation

Genes (123):
RCC1, APOA1, PKN2, APP, CYP3A4, DRD3, TFAP2A, FKBP8, SOST, MAOB, KCNA5, TARBP2, NAA10, PLAU, SRPK1, FABP1, ETV5, DARS1, TAF5, BCAM, POLH, APRT, AFF4, FLNA, POLRMT,
IGFBP6, ARHGEF12, KIT, GBA1, IGFBP2, HTR3A, ADAM17, CDK2, COL3A1, YWHAZ, DCD, MDM2, ADAM10, AURKA, DDR1, DSG1, APOH, MADCAM1, HTR2C, MAPKAPK5, COTL1, PDCD6IP, DCN, BCL2, EIF4G1,
ADAR, DBT, TF, PDK4, JAG1, PNKD, HSF2, CFTR, OGG1, RNF2, CYP2J2, KDM5B, GADD45A, COMT, TCERG1, GART, LDLR, CAPRIN2, EFNB2, MGLL, MAOA, GSTP1, FEN1, LTBP1, ELN,
MMP2, ORAI1, UGDH, MPG, CYP2D6, FXN, DCK, TP53, PLAUR, PCNA, TSN, EIF4EBP1, RANGAP1, PPARGC1A, IGF2R, PEBP1, HNF1A, ANKK1, NEWENTRY, CD99, ERG, IDE, CSNK2A1, BRCA1, NPR3,
PTBP1, IFNAR2, ATXN3, GHRL, CXCL12, ARID5B, DRD2, AKR1C3, FANCF, CRYAA, TDG, HSPB1, CDKN1B, NEIL1, ATP7B, FOXP3, CCR5, PIN1, RIGI, F2R, SUMO1, XRCC4, EIF4E
